GO term: box H/ACA snoRNA binding
Species: Danio rerio
Database: Gene Ontology annotations
Description: Binding to a box H/ACA small nucleolar RNA.
Identifier: GO:0034513
Parent terms: is a snoRNA binding
Aspect: molecular function
Evidence codes: IBA biological aspect of ancestor

Genes annotated directly (2):
- gar1 (GAR1 ribonucleoprotein): enables, IBA
- nhp2 (NHP2 ribonucleoprotein homolog (yeast)): enables, IBA
